Organism: Mus musculus
Source: miEAA, miRWalk GO mature

microRNAs (5):
mmu-miR-16-5p, mmu-miR-181a-5p, mmu-miR-297a-5p, mmu-miR-29b-3p, mmu-miR-503-5p

microRNA set: GO0042713 sperm ejaculation
